IL1R1
Homo sapiens, Harmonizome dataset Pathway Commons Protein-Protein Interactions

interleukin 1 receptor, type I. This gene encodes a cytokine receptor that belongs to the interleukin-1 receptor family. The encoded protein is a receptor for interleukin-1 alpha, interleukin-1 beta, and interleukin-1 receptor antagonist. It is an important mediator involved in many cytokine-induced immune and inflammatory responses. This gene is located in a cluster of related cytokine receptor genes on chromosome 2q12. [provided by RefSeq, Dec 2013] (NCBI Entrez Gene Database, 3554)

Link: http://www.ncbi.nlm.nih.gov/gene/3554
Set type: interacting protein
Association: protein-protein associations from low-throughput or high-throughput protein-protein interaction data
Measurement: association by data aggregation

Genes (26):
- TAB2 (TGF-beta activated kinase 1 (MAP3K7) binding protein 2)
- IRAK3 (interleukin 1 receptor associated kinase 3)
- TAB1 (TGF-beta activated kinase 1 (MAP3K7) binding protein 1)
- IRAK4 (interleukin 1 receptor associated kinase 4)
- UBC (ubiquitin C)
- IL38 (interleukin 38)
- PIK3R1 (phosphoinositide-3-kinase regulatory subunit 1)
- MYD88 (MYD88 innate immune signal transduction adaptor)
- HERPUD1 (homocysteine inducible ER protein with ubiquitin like domain 1)
- MARCHF8 (membrane associated ring-CH-type finger 8)
- IRAK2 (interleukin 1 receptor associated kinase 2)
- PSEN1 (presenilin 1)
- MAP3K14 (mitogen-activated protein kinase kinase kinase 14)
- PELI1 (pellino E3 ubiquitin protein ligase 1)
- IL1A (interleukin 1 alpha)
- TOM1 (target of myb1 membrane trafficking protein)
- IRAK1 (interleukin 1 receptor associated kinase 1)
- RELA (RELA proto-oncogene, NF-kB subunit)
- TOLLIP (toll interacting protein)
- TICAM2 (TIR domain containing adaptor molecule 2)
- IL1RN (interleukin 1 receptor antagonist)
- IL1RAP (interleukin 1 receptor accessory protein)
- TRAF6 (TNF receptor associated factor 6)
- SIGIRR (single Ig and TIR domain containing)
- NFKB1 (nuclear factor kappa B subunit 1)
- IL1B (interleukin 1 beta)
